ZNF274 (zinc finger protein 274)
Homo sapiens, GTRD 20.06

Method: at least one ChIP-seq meta-cluster of the factor in the promoter, -1000 to +100 bp from the transcription start site

Bound genes (1326):
AARD, AARSD1, ABCB9, ABCC1, ABCF1, ABHD12B, ABI3BP, AC005180.1, AC005410.2, AC005520.5, AC006116.10, AC006116.7, AC006581.1, AC007652.1, AC007849.1, AC008035.1, AC008543.5, AC008652.1, AC009041.3, AC009095.1, AC009163.4, AC010266.1, AC010485.1, AC011939.2, AC015853.1,
AC015878.2, AC018716.1, AC020656.1, AC021549.1, AC021860.1, AC023310.4, AC024681.2, AC025031.4, AC026583.1, AC034206.1, AC034223.1, AC044839.2, AC068189.1, AC068389.2, AC068831.6, AC079203.2, AC084211.1, AC087276.2, AC087392.3, AC090772.1, AC090948.1, AC091917.1, AC096947.1, AC097641.2, AC104123.1,
AC104982.2, AC107021.1, AC113347.4, AC113355.1, AC114781.2, AC116667.1, AC137579.2, ACAP2, ACER3, ACRBP, ACSM3, ACTBP12, ADAM10, ADAM28, ADAMTS13, ADCY2, ADGRB2, ADNP, AFDN, AFG1L, AFG3L1P, AGBL5, AGBL5-AS1, AGR3, AHCYL2,
AHRR, AIF1L, AK9, AKAP7, AKAP8P1, AL031985.3, AL121584.1, AL132801.1, AL136964.1, AL137798.1, AL159972.1, AL162424.1, AL355076.2, AL356310.1, AL358790.1, AL391262.1, AL442071.1, AL445685.1, AL590666.3, AL590705.3, AL596325.2, AL662791.1, AL691515.2, ALG3, ANAPC15,
ANAPC7, ANGEL1, ANK3, ANKRD11, ANKRD13D, ANKRD22, ANKRD24, ANKRD29, ANKRD54, ANKRD55, ANLN, ANXA2R, AOAH, AOX2P, AP000755.2, AP000894.4, AP002383.2, AP003119.1, AP3M2, AP3S1P1, APAF1, ARFGAP2, ARHGAP5, ARHGEF12, ARHGEF2,
ARID2, ARMC2, ARPC1AP1, ARPP21, ARRDC1, ART4, ASB13, ASIC1, ASPM, ATF7IP, ATOSA, ATP2A2, ATP6V1B2, ATP6V1G3, ATPAF2, ATPSCKMT, ATRAID, ATXN2, AXDND1, BASP1, BBC3, BBOX1, BBS4, BBS9, BDH1,
BDNF-AS, BICRAL, BIVM, BLM, BMERB1, BORCS7, BPTF, BRD3OS, BRD9, BRIP1, BRME1, BRMS1L, BST2, BTAF1, BTBD9, BX284668.6, BZW2, C15orf61, C16orf46-AS1, C1orf167, C1QTNF3, C22orf39, C2CD3, C2orf92, C8orf88,
C9orf57, CABLES1, CACFD1, CALD1, CAPN2, CAPS2, CARS2, CASP7, CCDC146, CCDC18, CCDC183-AS1, CCDC190, CCDC69, CCDC71L, CCDC73, CCDC77, CCL18, CCNE1, CCT5, CCT7, CCT7P2, CD1E, CD44, CD99P1, CDC26,
CDH6, CDH9, CDK16, CDYL2, CELA3A, CENPK, CENPQ, CEPT1, CERCAM, CFAP57, CFAP69, CFDP1, CHD2, CHI3L2, CHL1-AS1, CHRNA5, CHST11, CHTF8, CISTR, CLDN10, CLMP, CLRN1, CMAHP, CNIH3, CNTF,
CNTRL, COL4A1, COMMD1, COPZ2, COQ10B, COX5BP8, COX7CP3, CPAMD8, CPLANE1, CPVL-AS1, CPXM1, CREBBP, CRLF1, CROCC, CROCCP2, CRYZ, CSF2RA, CWC27, CYP11A1, CYP1B1, DAB2, DAOA, DAP-DT, DAPK1, DAPK2,
DBNL, DCAF5, DCAF6, DCP2, DDB2, DDX11, DDX11-AS1, DDX23, DDX39BP2, DDX5, DENND1B, DEPDC4, DGKA, DIAPH1, DIAPH1-AS1, DIAPH3, DIAPH3-AS1, DKK3, DLG1, DLGAP2, DLGAP5, DNAJC17, DNAJC5B, DNM2, DORIP1,
DPH5, DPH5-DT, DPM1, DRAM2, DRC9, DROSHA, DSG2, DST, DTNA, DTNB, DUSP11, DUX4L17, DUX4L18, DYNLT4, E2F3, EEF1A1P39, EEF1G, EFCAB6, EFHB, EFL1, EGFLAM-AS5, EGR2, EHHADH, EIF1AX-AS1, EIF2D,
EIF3H, ELK4, ELMO2, EMC4, EML2, ENAH, ENPP5, ENSG00000139656, ENSG00000144455, ENSG00000146147, ENSG00000151327, ENSG00000166104, ENSG00000178082, ENSG00000186301, ENSG00000196295, ENSG00000197099, ENSG00000199319, ENSG00000204188, ENSG00000213310, ENSG00000213514, ENSG00000213703, ENSG00000213730, ENSG00000214759, ENSG00000214890, ENSG00000217488,
ENSG00000217539, ENSG00000218283, ENSG00000218483, ENSG00000219149, ENSG00000221990, ENSG00000223503, ENSG00000224001, ENSG00000224157, ENSG00000225451, ENSG00000225478, ENSG00000225506, ENSG00000225558, ENSG00000225755, ENSG00000225920, ENSG00000226284, ENSG00000226570, ENSG00000227072, ENSG00000227710, ENSG00000227832, ENSG00000227905, ENSG00000228225, ENSG00000228839, ENSG00000228959, ENSG00000229473, ENSG00000229664,
ENSG00000230021, ENSG00000230124, ENSG00000230465, ENSG00000230570, ENSG00000230612, ENSG00000231100, ENSG00000231366, ENSG00000231743, ENSG00000232350, ENSG00000232896, ENSG00000233098, ENSG00000233396, ENSG00000233716, ENSG00000233797, ENSG00000233974, ENSG00000234136, ENSG00000234489, ENSG00000234703, ENSG00000235945, ENSG00000236030, ENSG00000236712, ENSG00000238042, ENSG00000239265, ENSG00000239809, ENSG00000240244,
ENSG00000240298, ENSG00000242613, ENSG00000243025, ENSG00000243027, ENSG00000243404, ENSG00000243518, ENSG00000243538, ENSG00000244301, ENSG00000244668, ENSG00000245552, ENSG00000246851, ENSG00000247844, ENSG00000248145, ENSG00000248528, ENSG00000248651, ENSG00000248799, ENSG00000248861, ENSG00000249209, ENSG00000249486, ENSG00000249514, ENSG00000249557, ENSG00000249593, ENSG00000249740, ENSG00000249986, ENSG00000250332,
ENSG00000250576, ENSG00000250666, ENSG00000251304, ENSG00000251635, ENSG00000252190, ENSG00000253236, ENSG00000253338, ENSG00000253569, ENSG00000253923, ENSG00000254091, ENSG00000254140, ENSG00000254555, ENSG00000254860, ENSG00000254935, ENSG00000255010, ENSG00000255267, ENSG00000255308, ENSG00000255400, ENSG00000255790, ENSG00000256464, ENSG00000256835, ENSG00000257564, ENSG00000258012, ENSG00000258077, ENSG00000258179,
ENSG00000258336, ENSG00000258417, ENSG00000258657, ENSG00000259013, ENSG00000259251, ENSG00000259347, ENSG00000259441, ENSG00000259513, ENSG00000259532, ENSG00000260328, ENSG00000260905, ENSG00000260976, ENSG00000261054, ENSG00000262333, ENSG00000262560, ENSG00000263963, ENSG00000265099, ENSG00000265698, ENSG00000267179, ENSG00000267370, ENSG00000269693, ENSG00000270218, ENSG00000270917, ENSG00000271257, ENSG00000271483,
ENSG00000271500, ENSG00000271537, ENSG00000271874, ENSG00000271949, ENSG00000272443, ENSG00000272888, ENSG00000273595, ENSG00000273654, ENSG00000274150, ENSG00000275361, ENSG00000275645, ENSG00000275945, ENSG00000276116, ENSG00000276637, ENSG00000276940, ENSG00000277795, ENSG00000278104, ENSG00000278959, ENSG00000279026, ENSG00000279204, ENSG00000279243, ENSG00000279411, ENSG00000279628, ENSG00000279630, ENSG00000279638,
ENSG00000279655, ENSG00000279691, ENSG00000279722, ENSG00000280221, ENSG00000280264, ENSG00000280367, ENSG00000282501, ENSG00000283084, ENSG00000283149, ENSG00000283338, ENSG00000283366, ENSG00000283618, ENTPD2, EPB41, EPB41L4A, EPS8, ERCC4, ERCC8, ERMAP, ESPL1, FAABTP, FAAP100, FABP4, FAHD1, FAM114A2,
FAM174A, FAM174A-DT, FAM177B, FAM220A, FAM76B, FANCA, FANCG, FARP1, FARSA, FBH1, FBN2, FBXO22, FBXO34, FBXO34-AS1, FER1L6-AS2, FGD4, FHL1, FHL2, FIBCD1, FJX1, FMO5, FNBP4, FOSL1, FPGS, FRMD5,
FYB1, FZR1, G2E3, G2E3-AS1, GANAB, GARNL3, GATB, GBA1LP, GCM1, GCNT1P3, GCSHP2, GCSIR, GDF15, GEMIN8, GFM1, GFPT1, GGNBP2, GHR, GIPR, GLI1, GLI2, GLMP, GLS2, GLUD1P3, GNA12,
GNA13, GNA14, GNB5, GNLY, GON4L, GOT2P3, GPBP1L1, GPC6-AS1, GPI, GPNMB, GPR108, GPR139, GPR161, GPR21, GPRC5A, GRHL1, GRWD1, GSDME, GSTM3, GTF2B, GTF3C2, GTF3C2-AS2, GXYLT1, GYS1, H1-4,
H2AC6, H2BC4, H3C12, H3P21, HACD2, HAGH, HBD, HDAC11, HDAC11-AS1, HECTD1, HECW1, HEXA-AS1, HIPK1, HM13, HMCN1, HMGB1P35, HMGCS2, HMGN1P23, HMGXB3, HNF1A, HNRNPC, HNRNPH3, HOMEZ, HRH4, HSPA5-DT,
HSPE1P27, HTATIP2, HVCN1, HYPK, IDE, IDUA, IFT25, IFT80, IGLC5, IGLC7, IGLV1-36, IGLV3-6, IGLV8-61, IKZF4, IL17A, IL20, IL24, IL2RA, IL40, IL6ST-DT, ILF3, IMMP2L, ING3, INO80, INO80B,
INO80B-WBP1, INTU, IQCH-AS1, IQGAP3, IRAK4, ITGA6, ITM2B, IWS1, JPH3, JPT1, KCNQ2, KCNT2, KCTD19, KCTD3, KDM4C, KHDRBS3, KIAA0319, KIAA0753, KIF2A, KMT2D, KRIT1, KRT20, KRT4, LAMC3, LARP4,
LBR, LCDR, LCN2, LCNL1, LDHB, LDHD, LETMD1, LGR4-AS1, LIFR, LIFR-AS1, LINC00317, LINC00513, LINC00536, LINC00635, LINC00652, LINC00665, LINC00881, LINC01322, LINC01497, LINC01503, LINC01960, LINC02107, LINC02218, LINC02345, LINC02631,
LINC02908, LINC03126, LIPC, LMAN1, LMNA, LMO7, LOC100419830, LOC100420647, LOC100421074, LOC100421087, LOC100533677, LOC101927511, LOC101927661, LOC102546299, LOC102724323, LOC105372061, LOC105373220, LOC105375861, LOC105379109, LOC105379230, LOC107984010, LOC107985532, LOC124900275, LOC124900559, LOC124902573,
LOC124902923, LOC124906685, LOC391674, LOC646870, LOC647132, LONRF3, LRCH3, LRPAP1, LRRC19, LRRC27, LRRC36, LRRC37B, LRRC40, LRRC7-AS1, LRRC8C, LRRC8C-DT, LSM11, LTV1, LUZP1, LY96, LYPD3, LZTR1, M6PR, MADD, MAGEB6B,
MALT1, MAN1B1, MAN1B1-DT, MAP2K6, MAPK1, MARCHF6, MASCRNA, MAT2B, MATCAP2, MCCC1, MDM2, MED13L, MED15, MED26, MEFV, MEIS3, MESP1, Metazoa_SRP, METTL25, MEX3C, MFAP3, MICU1, MID1, MIGA1, MINDY2-DT,
MINDY4B, MIP, MIPOL1, MIR107, MIR181B2, MIR3150A, MIR3650, MIR3651, MIR4273, MIR4437, MIR4473, MIR4502, MIR4740, MIR6089, MITD1, MLF2, MMP26, MMUT, MOGAT3, MPPE1, MR1, MRM2, MRPL17, MRPL45, MRPL48,
MRPL57P3, MRPS5, MSS51, MT-CYB, MT-ND1, MT-ND3, MT-ND4, MT-ND4L, MT-ND6, MT-RNR1, MT-TE, MT-TF, MT-TG, MT-TH, MT-TL1, MT-TL2, MT-TP, MT-TR, MT-TS2, MT-TT, MTCO3P12, MTCO3P23, MTERF1, MTMR1, MTMR12,
MTMR2, MTND1P15, MTND3P12, MTND4LP23, MTND5P11, MTND6P4, MUC15, MUC6, MYCBP2-AS1, MYG1-AS1, MYO10, MYO15B, MYO1C, MYOT, NAIF1, NAMPT, NAMPT-AS1, NAPSB, NARS2, NASP, NAT10, NAXE, NBPF1, NCAPD3, NCKAP1L,
NCKAP5L, NCLN, NCOA3, NCOA4, NCOA6, NDUFA12, NDUFAF4, NDUFS3, NEIL1, NEK8, NET1, NEUROD4, NFAT5, NFIB, NFKBIZ, NID2, NOCT, NOL4, NOS2P1, NR4A2, NRG1-IT3, NRSN1, NT5C3A, NT5DC3, NTHL1,
NTN4, NUBPL, NUDT1, NUF2, NUP188, NUP205, NUP214, NXN, OAZ2, OFD1P17, OR2R1P, OR4C3, OR51Q1, OR7A19P, OR7A5, OSBPL3, PABPC4, PACS1, PAGE4P1, PAK2, PAN2, PANK1, PARAIL, PARP10, PCDHA14,
PCED1B, PCLO, PCNX1, PCSK1, PDCD4, PDE4B, PDE4D, PDGFB, PDZPH1P, PECAM1, PEX14, PEX5L, PFDN1P2, PFKL, PGBD2, PHACTR4, PHC3, PHF14, PHF20, PHIP, PHLDB1, PHYKPL, PI16, PI4KA, PIGB,
PIGBOS1, PIWIL1, PKM, PLAC8, PLD1, PLPP2, PLSCR4, PMFBP1, PODNL1, POLE2, POLL, POLR1B, POLR1HASP, POLR2K, PPARGC1A, PPIEL, PPM1B, PPM1F, PPP1R9A-AS1, PPP2R5C, PPP2R5D, PPP3CC, PRC1, PRDM9, PRDX1,
PRH2, PRKAA1, PRKAR2B, PRMT9, PRPS2, PSIP1, PSMA3, PSMB5, PSMB7, PSMC6, PSMD13, PTCSC2, PTEN, PTGER4, PTGES2, PTGS2, PTK2, PTPRQ, PTRHD1, PTTG1IP2, PUM1, PYM1, QSOX2, RAB13, RAB27A,
RAB3GAP2, RAB3IP-DT, RAB40B, RABEP2, RABGAP1L, RACK1P1, RAD50, RAD51B, RAF1, RALGAPA1, RALGAPB, RAPGEFL1, RASAL2, RBBP7, RC3H1, RDH13, RDH14, RDH5, RERE, RGL3, RGMB, RHOBTB3, RHOH, RHOT1, RIDAP1,
RIPK2, RLF, RN7SKP104, RN7SKP153, RN7SKP46, RN7SKP92, RN7SL209P, RN7SL26P, RN7SL280P, RN7SL334P, RN7SL370P, RN7SL420P, RN7SL444P, RN7SL577P, RN7SL612P, RN7SL615P, RN7SL693P, RN7SL728P, RN7SL76P, RN7SL782P, RN7SL812P, RNA5SP110, RNA5SP194, RNA5SP21, RNA5SP286,
RNA5SP333, RNA5SP368, RNA5SP435, RNA5SP444, RNA5SP460, RNF10, RNF111, RNF130, RNF144B, RNF145, RNF19A, RNF224, RNU1-39P, RNU6-1084P, RNU6-1209P, RNU6-1248P, RNU6-1261P, RNU6-369P, RNU6-374P, RNU6-8, RNU6-90P, RNU6ATAC11P, RNU6ATAC24P, RNU7-110P, RNU7-47P,
RNU7-87P, RNU7-93P, RNY4, RO60, RORA, RPL11, RPL13P11, RPL17, RPL17-C18orf32, RPL18A, RPL21P7, RPL22, RPL31P22, RPL31P63, RPL34P17, RPL34P30, RPL35AP6, RPL7AP40, RPL7L1, RPLP1, RPS12P7, RPS13P4, RPS13P8, RPS15AP29, RPS15AP31,
RPS18P11, RPS20P15, RPS27P30, RPS29P10, RPS29P14, RPS6KC1, RPS6P17, RRAGA, RRAGC, RRM1, RSPH14, RSPH3, RSRC2, RTEL1-TNFRSF6B, RTF1, RTN1, RTTN, RUBCN, SAA2, SAA2-SAA4, SBF2, SCFD1, SCG3, SCG5, SCUBE2,
SEC23A, SEC63, SEH1L, SELENOS, SEMA4B, SENP5, SEPTIN2, SERGEF, SERINC4, SERPINC1, SERPIND1, SESN3, SET, SETD5, SF3A3, SGMS1, SH3YL1, SHOC1, SIDT2, SIGLECL1, SIPA1L1, SIRT1, SIRT3, SKIL, SLBP,
SLC1A3, SLC22A15, SLC22A2, SLC35D2, SLC37A1, SLC38A4, SLC38A4-AS1, SLC38A9, SLC39A13, SLC44A2, SLC45A2, SLC4A1APP2, SLC4A8, SLC7A6, SLK, SMAD6, SMASR, SMG5, SMIM35, SMPD4P1, SNHG17, SNORA63, SNORA72, SNORA84, SNORD116-1,
SNORD116-10, SNORD116-3, SNORD116-5, SNORD116-7, SNORD116-8, SNORD116-9, SNORD15B, SNRPG, SNX29, SOX6, SPACA5, SPAG17, SPAG9, SPANXB1, SPATA1, SPPL3, SPRR1B, SPRY4, SPSB1, SPTAN1, SPTLC2, SQLE, SREK1IP1, SRP14-DT, SRP54,
SRR, SRSF1, SRSF10, SRSF3, SRSF5, SSBP2, SSBP3, ST6GAL1, ST8SIA1, STAMBP, STIL, STIM1, STIM1-AS1, STK3, STK31, STPG4, STRBP, STXBP2, STXBP5L, SUCO, SUMO2P13, SV2A, SV2B, SVOP, SYF2P2,
TAF11L14, TALDO1, TANC2, TARID, TAT, TBC1D2, TBC1D28, TBX19, TCF12, TCF21, TCF7L2, TCTN1, TERB2, TESMIN, TFAP2A, THUMPD3, TMBIM6, TMCO1, TMEM167B, TMEM183A, TMEM212, TMEM216, TMEM219, TMEM248, TMEM62,
TMEM69, TMEM9B, TMTC1, TNKS, TNRC6C-AS1, TNS2, TNS2-AS1, TP53, TP63, TPD52, TPM1, TPP2, TPR, TRAF3IP3, TRAPPC12, TRAPPC6B, TRBV16, TRBV6-3, TRIM37, TRIO, TRIP10, TRPC6, TTC7B, TTC9C, TTLL3,
TTLL5, TULP2, TYW3, UACA, UBA5, UBAP2, UBE2QL1, UBE3A, UBIAD1, UBLCP1, UBN2, UBTFL9, UCK2, UGDH, UIMC1, USP49, UTP14A, UTS2B, VASP, VPS18, VPS26B, VPS33B-DT, VPS41, VRK2, VSTM5,
VTRNA1-2, WASH3P, WDCP, WDR11, WDR33, WDR53P1, WDR73, WNK1, WSB1, XXYLT1, XYLT2, YAF2, YAP1, YES1, YLPM1, Y_RNA, Z98752.1, ZBED3-AS1, ZBTB18, ZC3H7A, ZCCHC2, ZFAND4, ZFAND6, ZFHX3, ZFHX3-AS1,
ZFP69, ZFX, ZFYVE19, ZIC1, ZMYM4, ZNF10, ZNF101, ZNF182, ZNF263, ZNF274, ZNF286A, ZNF324, ZNF350, ZNF354A, ZNF354B, ZNF382, ZNF397, ZNF410, ZNF420, ZNF43, ZNF430, ZNF432, ZNF461, ZNF473CR, ZNF48,
ZNF484, ZNF490, ZNF491, ZNF525, ZNF529, ZNF566, ZNF574, ZNF598, ZNF607, ZNF613, ZNF621, ZNF692, ZNF701, ZNF704, ZNF706, ZNF737, ZNF791, ZNF808, ZNF836, ZNF875, ZNF879, ZP3RP, ZPLD1, ZRSR2P1, ZSCAN10,
ZSCAN2
